Organism: Escherichia coli K-12 MG1655
Source: iModulonDB, dataset precise1k
Method: independent component analysis of an RNA expression compendium
Expression variance explained: 0.29%

Member genes:
- sdhC (b0721): succinate:quinone oxidoreductase, membrane protein SdhC [Energy production and conversion]
- sdhD (b0722): succinate:quinone oxidoreductase, membrane protein SdhD [Energy production and conversion]
- sdhA (b0723): succinate:quinone oxidoreductase, FAD binding protein [Energy production and conversion]
- sdhB (b0724): succinate:quinone oxidoreductase, iron-sulfur cluster binding protein [Energy production and conversion]
- gnd (b2029): 6-phosphogluconate dehydrogenase, decarboxylating [Nucleotide transport and metabolism]

iModulon: sdh KO iModulon
Function: sdh KO
Category: Uncharacterized
